# positive regulation of peptide hormone secretion

Organism: Sus scrofa
Source: Gene Ontology annotations
Aspect: biological process
Evidence codes: IEA electronic annotation; IMP mutant phenotype

Any process that increases the rate, frequency, or extent of the regulated release of a peptide hormone from secretory granules.

Genes annotated directly (4):
- FGG (fibrinogen gamma chain): involved in, IEA
- GRP (gastrin releasing peptide): involved in, IMP PMID:496973
- HFE (homeostatic iron regulator): involved in, IEA
- TFR2 (transferrin receptor 2): involved in, IEA

Further genes annotated to more specific terms (43):
GPER1 PPP3CB TRPM5 ADCY8 GHRL RFX6 GCG SOX4 ALDOA PDX1 TM7SF3 ARRB1 RPH3AL ISL1 ADCYAP1 AACS TCF7L2 SLC2A2 CACNG4 CACNA2D1 GAL CAPN10 LRRC8A BLK NPY
CRHR1 BAIAP3 UCN NEUROD1 NNAT MLXIPL TNFSF11 PLA2G6 IRS2 CRH DOC2B C2CD2L RBP4 ABCC8 NR1H4 EFNA5 MCU STX4

Identifier: GO:0090277
Parent terms: is a positive regulation of peptide secretion; is a positive regulation of hormone secretion; is a regulation of peptide hormone secretion
Regulates: positively regulates peptide hormone secretion
Child terms with annotated genes: positive regulation of insulin secretion (36); positive regulation of corticotropin secretion (4); positive regulation of corticotropin-releasing hormone secretion (1); positive regulation of growth hormone secretion (2); positive regulation of somatostatin secretion (2)
